Regulon: AT2G28810 binding targets (part 1 of 3)
Species: Arabidopsis thaliana
Database: Plant Cistrome DAP-seq (O'Malley et al. 2016)
Family: C2C2dof
Product: Dof-type zinc finger DNA-binding family protein
GEO sample: GSM1925171
Assay: DAP-seq on native, methylated leaf genomic DNA
Peaks: 24032
Target rule: peak summit from 1,000 bp upstream to 200 bp downstream of the gene start

Genes with a peak near their start (8234):
3BETAHSD/D1, 3xHMG-box1, 4CL1, 4CL8, A/N-InvB, AAC1, AACT1, AAE11, AAE12, AAE13, AAE16, AAE17, AAE18, AAP3, AAP7, AAPT2, AARE, AAS, AATP1, ABA2, ABA4, ABC1, ABCA1, ABCA10, ABCA11,
ABCA12, ABCA7, ABCA9, ABCB1, ABCB11, ABCB12, ABCB13, ABCB15, ABCB18, ABCB19, ABCB21, ABCB24, ABCB27, ABCB28, ABCB6, ABCC11, ABCC13, ABCC3, ABCC4, ABCC5, ABCD1, ABCG1, ABCG10, ABCG11, ABCG14,
ABCG18, ABCG2, ABCG21, ABCG22, ABCG23, ABCG25, ABCG3, ABCG40, ABCG5, ABCG6, ABCG9, ABCI14, ABCI9, ABH1, ABI1, ABI2, ABI3, ABIL2, ABO3, ABO5, ACA1, ACA10, ACA2, ACA7, ACBP1,
ACBP2, ACBP3, ACD2, ACD32.1, ACHT4, ACHT5, ACI1, ACL, ACL5, ACLB-1, ACO1, ACR1, ACR10, ACR11, ACR12, ACR8, ACS, ACS10, ACS11, ACS4, ACS7, ACT1, ACT12, ACT8, ACT9,
ACYB-2, ADCL, ADF1, ADF10, ADF5, ADG1, ADK1, ADK2, ADNT1, ADR1, ADR1-L2, ADS1, ADS2, ADT2, AER, AFB4, AFB5, AFP2, AGAL1, AGAL2, AGB1, AGC1.7, AGC2-1, AGD1, AGD13,
AGD2, AGD6, AGD8, AGD9, AGF2, AGG2, AGL103, AGL13, AGL14, AGL15, AGL18, AGL20, AGL21, AGL23, AGL24, AGL28, AGL33, AGL34, AGL56, AGL58, AGL6, AGL62, AGL65, AGL66, AGL71,
AGL85, AGL90, AGL94, AGL95, AGL97, AGO10, AGO3, AGO5, AGO9, AGP12, AGP2, AGP20, AGP23, AGP24, AGP26, AGP27, AGP31, AGP41, AGP9, AGT3, AHG1, AHL18, AHL22, AHP3, AHP4,
AIF1, AIG2, AIG2L, AIL6, AIL7, AILP1, AIM1, AIP2, AIR3, AIR9, AIRP1, AIRP2, AKINBETA1, AKR4C8, AL4, AL5, AL7, ALA1, ALB3, ALD1, ALDH10A8, ALDH2B4, ALDH2B7, ALDH3H1, ALDH3I1,
ALE1, ALE2, ALIS1, ALL1, ALMT9, ALN, alpha-ADR, ALPHA-SNAP1, AMI1, AMT1;2, AMY2, AMY3, ANAC087, ANL2, ANN6, ANNAT2, ANNAT4, ANNAT7, ANT, ANTR2, ANX1, ANX2, AO, AO1, AOAT2,
AOS, AOX2, AP19, AP2, AP3, AP4.3A, APC2, APC8, APG3, APG7, APG9, APK1A, APK2B, APK3, APL4, APO1, APO4, APR2, APRL6, APS2, APS3, APT4, AQI, AR401, ARA-2,
ARA4, ARA6, ARAB-1, ARABIDILLO-2, ARAC9, ARASP, ARCK1, ARD1, AREB3, ARF10, ARF11, ARF13, ARF16, ARF17, ARF19, ARF2, ARF23, ARF3, ARF4, ARF9, ARFB1A, ARGAH1, ARI10, ARI15, ARI8,
ARI9, ARIA, ARK3, ARL, ARL2, ARLA1C, ARLA1D, ARO1, ARO4, ARP1, ARP4, ARP9, ARPC1A, ARR11, ARR15, ARR7, ARR9, AS1, ASA1, ASD2, ASE2, ASF1B, ASG5, ASHH1, ASHH4,
ASIL2, ASP1, ASPGA1, AST56, AT-HF, AT-HSFA7B, AT-HSFB2B, AT-P4H-1, At17.1, AT1G01080, AT1G01210, AT1G01240, AT1G01305, AT1G01320, AT1G01390, AT1G01500, AT1G01660, AT1G01710, AT1G01830, AT1G01840, AT1G02020, AT1G02040, AT1G02070, AT1G02074, AT1G02110,
AT1G02150, AT1G02260, AT1G02290, AT1G02300, AT1G02320, AT1G02360, AT1G02370, AT1G02380, AT1G02391, AT1G02470, AT1G02610, AT1G02620, AT1G02660, AT1G02670, AT1G02710, AT1G02740, AT1G02890, AT1G03040, AT1G03050, AT1G03210, AT1G03220, AT1G03280, AT1G03320, AT1G03370, AT1G03440,
AT1G03457, AT1G03540, AT1G03560, AT1G03590, AT1G03620, AT1G03720, AT1G03730, AT1G03743, AT1G03746, AT1G03820, AT1G03920, AT1G03982, AT1G04000, AT1G04030, AT1G04171, AT1G04210, AT1G04290, AT1G04300, AT1G04320, AT1G04330, AT1G04340, AT1G04350, AT1G04430, AT1G04555, AT1G04570,
AT1G04660, AT1G04684, AT1G04880, AT1G04990, AT1G05030, AT1G05060, AT1G05085, AT1G05120, AT1G05240, AT1G05280, AT1G05290, AT1G05310, AT1G05320, AT1G05330, AT1G05450, AT1G05520, AT1G05540, AT1G05550, AT1G05577, AT1G05640, AT1G05650, AT1G05670, AT1G05710, AT1G05730, AT1G05740,
AT1G05805, AT1G05910, AT1G05920, AT1G05925, AT1G05930, AT1G05950, AT1G06020, AT1G06050, AT1G06060, AT1G06137, AT1G06148, AT1G06149, AT1G06170, AT1G06210, AT1G06340, AT1G06360, AT1G06440, AT1G06450, AT1G06475, AT1G06550, AT1G06560, AT1G06690, AT1G06810, AT1G06840, AT1G06880,
AT1G06890, AT1G06925, AT1G07120, AT1G07128, AT1G07135, AT1G07160, AT1G07170, AT1G07200, AT1G07210, AT1G07220, AT1G07280, AT1G07300, AT1G07380, AT1G07470, AT1G07473, AT1G07476, AT1G07480, AT1G07520, AT1G07580, AT1G07650, AT1G07680, AT1G07710, AT1G07760, AT1G07850, AT1G08050,
AT1G08165, AT1G08315, AT1G08590, AT1G08670, AT1G08710, AT1G08890, AT1G08910, AT1G08940, AT1G09040, AT1G09250, AT1G09260, AT1G09290, AT1G09320, AT1G09400, AT1G09410, AT1G09460, AT1G09470, AT1G09480, AT1G09550, AT1G09575, AT1G09580, AT1G09625, AT1G09645, AT1G09660, AT1G09812,
AT1G09880, AT1G09980, AT1G10020, AT1G10095, AT1G10120, AT1G10140, AT1G10350, AT1G10585, AT1G10610, AT1G10750, AT1G11030, AT1G11040, AT1G11050, AT1G11060, AT1G11070, AT1G11090, AT1G11112, AT1G11120, AT1G11160, AT1G11170, AT1G11175, AT1G11185, AT1G11210, AT1G11220, AT1G11362,
AT1G11370, AT1G11380, AT1G11660, AT1G11710, AT1G11730, AT1G11820, AT1G11925, AT1G11940, AT1G11950, AT1G11960, AT1G11970, AT1G12000, AT1G12050, AT1G12070, AT1G12080, AT1G12170, AT1G12180, AT1G12190, AT1G12330, AT1G12380, AT1G12423, AT1G12440, AT1G12490, AT1G12620, AT1G12760,
AT1G12805, AT1G12810, AT1G12930, AT1G13195, AT1G13200, AT1G13230, AT1G13360, AT1G13380, AT1G13470, AT1G13480, AT1G13485, AT1G13520, AT1G13570, AT1G13605, AT1G13607, AT1G13630, AT1G13635, AT1G13670, AT1G13920, AT1G13930, AT1G13940, AT1G14040, AT1G14180, AT1G14330, AT1G14340,
AT1G14460, AT1G14470, AT1G14480, AT1G14518, AT1G14580, AT1G14600, AT1G14630, AT1G14686, AT1G14688, AT1G14710, AT1G14755, AT1G14770, AT1G14820, AT1G14910, AT1G14990, AT1G15030, AT1G15060, AT1G15090, AT1G15240, AT1G15330, AT1G15350, AT1G15370, AT1G15420, AT1G15430, AT1G15450,
AT1G15640, AT1G15650, AT1G15670, AT1G15730, AT1G15740, AT1G15757, AT1G15760, AT1G15772, AT1G15850, AT1G15860, AT1G15885, AT1G15920, AT1G15970, AT1G16022, AT1G16210, AT1G16220, AT1G16310, AT1G16430, AT1G16500, AT1G16515, AT1G16520, AT1G16570, AT1G16630, AT1G16635, AT1G16640,
AT1G16650, AT1G16670, AT1G16680, AT1G16750, AT1G16820, AT1G16870, AT1G16930, AT1G16940, AT1G17145, AT1G17150, AT1G17300, AT1G17340, AT1G17500, AT1G17510, AT1G17570, AT1G17665, AT1G17744, AT1G17850, AT1G17930, AT1G17960, AT1G18070, AT1G18090, AT1G18210, AT1G18270, AT1G18280,
AT1G18290, AT1G18340, AT1G18460, AT1G18470, AT1G18610, AT1G18660, AT1G18720, AT1G18740, AT1G18745, AT1G18770, AT1G18773, AT1G18810, AT1G18871, AT1G18950, AT1G19000, AT1G19010, AT1G19115, AT1G19160, AT1G19170, AT1G19320, AT1G19330, AT1G19340, AT1G19370, AT1G19430, AT1G19480,
AT1G19530, AT1G19600, AT1G19680, AT1G19840, AT1G19880, AT1G19930, AT1G20120, AT1G20135, AT1G20170, AT1G20180, AT1G20210, AT1G20220, AT1G20270, AT1G20280, AT1G20360, AT1G20380, AT1G20400, AT1G20500, AT1G20530, AT1G20540, AT1G20550, AT1G20570, AT1G20680, AT1G20690, AT1G20735,
AT1G20750, AT1G20760, AT1G20800, AT1G20810, AT1G20823, AT1G20870, AT1G20910, AT1G20940, AT1G20970, AT1G21000, AT1G21060, AT1G21090, AT1G21140, AT1G21327, AT1G21350, AT1G21500, AT1G21510, AT1G21520, AT1G21530, AT1G21651, AT1G21660, AT1G21740, AT1G21800, AT1G21810, AT1G21830,
AT1G21835, AT1G21975, AT1G21990, AT1G22060, AT1G22065, AT1G22110, AT1G22160, AT1G22170, AT1G22180, AT1G22190, AT1G22230, AT1G22330, AT1G22410, AT1G22420, AT1G22440, AT1G22490, AT1G22600, AT1G22610, AT1G22700, AT1G22720, AT1G22730, AT1G22882, AT1G22930, AT1G22970, AT1G22980,
AT1G23000, AT1G23030, AT1G23040, AT1G23130, AT1G23149, AT1G23150, AT1G23170, AT1G23201, AT1G23270, AT1G23440, AT1G23450, AT1G23460, AT1G23520, AT1G23530, AT1G23560, AT1G23700, AT1G23770, AT1G23910, AT1G23940, AT1G24000, AT1G24030, AT1G24090, AT1G24095, AT1G24130, AT1G24148,
AT1G24210, AT1G24256, AT1G24320, AT1G24330, AT1G24388, AT1G24420, AT1G24570, AT1G24577, AT1G24600, AT1G24620, AT1G24650, AT1G24735, AT1G25230, AT1G25300, AT1G25320, AT1G25390, AT1G25472, AT1G25500, AT1G25530, AT1G25570, AT1G26180, AT1G26190, AT1G26235, AT1G26380, AT1G26450,
AT1G26550, AT1G26558, AT1G26590, AT1G26610, AT1G26660, AT1G26680, AT1G26720, AT1G26761, AT1G26790, AT1G26798, AT1G26850, AT1G26930, AT1G27050, AT1G27135, AT1G27170, AT1G27190, AT1G27200, AT1G27220, AT1G27240, AT1G27250, AT1G27290, AT1G27330, AT1G27385, AT1G27420, AT1G27461,
AT1G27520, AT1G27595, AT1G27690, AT1G27752, AT1G27890, AT1G27900, AT1G28007, AT1G28030, AT1G28060, AT1G28080, AT1G28090, AT1G28100, AT1G28120, AT1G28160, AT1G28190, AT1G28305, AT1G28306, AT1G28395, AT1G28400, AT1G28570, AT1G28630, AT1G28710, AT1G28740, AT1G28750, AT1G28760,
AT1G28930, AT1G28940, AT1G28950, AT1G29010, AT1G29160, AT1G29290, AT1G29310, AT1G29320, AT1G29357, AT1G29370, AT1G29380, AT1G29520, AT1G29560, AT1G29620, AT1G29640, AT1G29660, AT1G29670, AT1G29785, AT1G29790, AT1G29810, AT1G29820, AT1G29850, AT1G29950, AT1G29951, AT1G29952,
AT1G29965, AT1G29980, AT1G30016, AT1G30050, AT1G30080, AT1G30200, AT1G30250, AT1G30282, AT1G30430, AT1G30600, AT1G30660, AT1G30740, AT1G30780, AT1G30795, AT1G30860, AT1G31240, AT1G31250, AT1G31310, AT1G31319, AT1G31380, AT1G31410, AT1G31430, AT1G31440, AT1G31485, AT1G31690,
AT1G31772, AT1G31910, AT1G31940, AT1G32020, AT1G32030, AT1G32090, AT1G32172, AT1G32360, AT1G32415, AT1G32460, AT1G32470, AT1G32585, AT1G32670, AT1G32860, AT1G32928, AT1G32980, AT1G33050, AT1G33100, AT1G33110, AT1G33170, AT1G33250, AT1G33340, AT1G33440, AT1G33475, AT1G33480,
AT1G33607, AT1G33680, AT1G33710, AT1G33790, AT1G33830, AT1G33840, AT1G33900, AT1G33910, AT1G33950, AT1G34010, AT1G34030, AT1G34047, AT1G34150, AT1G34320, AT1G34419, AT1G34420, AT1G34440, AT1G34500, AT1G34575, AT1G34640, AT1G34750, AT1G35150, AT1G35190, AT1G35350, AT1G35537,
AT1G36050, AT1G36070, AT1G36100, AT1G36230, AT1G36240, AT1G36350, AT1G36622, AT1G36640, AT1G36730, AT1G36732, AT1G36920, AT1G36925, AT1G36942, AT1G36950, AT1G36970, AT1G36980, AT1G42430, AT1G42440, AT1G42980, AT1G43000, AT1G43145, AT1G43171, AT1G43624, AT1G43666, AT1G43680,
AT1G43690, AT1G43810, AT1G43910, AT1G44020, AT1G44030, AT1G44120, AT1G44160, AT1G44542, AT1G44608, AT1G44674, AT1G44740, AT1G44790, AT1G44890, AT1G45010, AT1G45150, AT1G45170, AT1G45180, AT1G45332, AT1G45403, AT1G46840, AT1G47271, AT1G47300, AT1G47310, AT1G47317, AT1G47330,
AT1G47370, AT1G47390, AT1G47395, AT1G47410, AT1G47450, AT1G47495, AT1G47497, AT1G47670, AT1G47680, AT1G47740, AT1G47765, AT1G47780, AT1G47810, AT1G47900, AT1G47970, AT1G48070, AT1G48080, AT1G48090, AT1G48180, AT1G48190, AT1G48195, AT1G48200, AT1G48210, AT1G48220, AT1G48400,
AT1G48510, AT1G48530, AT1G48540, AT1G48590, AT1G48610, AT1G48670, AT1G48730, AT1G48745, AT1G48750, AT1G48830, AT1G48840, AT1G48900, AT1G48970, AT1G48980, AT1G49050, AT1G49170, AT1G49200, AT1G49210, AT1G49230, AT1G49260, AT1G49310, AT1G49360, AT1G49390, AT1G49405, AT1G49420,
AT1G49470, AT1G49475, AT1G49500, AT1G49560, AT1G49580, AT1G49610, AT1G49790, AT1G49960, AT1G49990, AT1G50020, AT1G50060, AT1G50080, AT1G50100, AT1G50110, AT1G50325, AT1G50380, AT1G50470, AT1G50570, AT1G50603, AT1G50660, AT1G50691, AT1G50730, AT1G50750, AT1G50760, AT1G50820,
AT1G50830, AT1G50930, AT1G50954, AT1G50980, AT1G51130, AT1G51200, AT1G51290, AT1G51300, AT1G51340, AT1G51350, AT1G51355, AT1G51380, AT1G51405, AT1G51480, AT1G51520, AT1G51530, AT1G51538, AT1G51570, AT1G51580, AT1G51645, AT1G51730, AT1G51770, AT1G51805, AT1G51890, AT1G51970,
AT1G52110, AT1G52140, AT1G52180, AT1G52300, AT1G52315, AT1G52320, AT1G52342, AT1G52350, AT1G52360, AT1G52420, AT1G52540, AT1G52565, AT1G52695, AT1G52820, AT1G52857, AT1G53010, AT1G53023, AT1G53030, AT1G53035, AT1G53039, AT1G53040, AT1G53060, AT1G53070, AT1G53120, AT1G53163,
AT1G53282, AT1G53285, AT1G53290, AT1G53345, AT1G53366, AT1G53370, AT1G53380, AT1G53430, AT1G53440, AT1G53625, AT1G53633, AT1G53660, AT1G53705, AT1G53780, AT1G53785, AT1G53790, AT1G53800, AT1G53980, AT1G54020, AT1G54095, AT1G54240, AT1G54310, AT1G54440, AT1G54460, AT1G54775,
AT1G54790, AT1G54820, AT1G54850, AT1G54950, AT1G54980, AT1G55160, AT1G55170, AT1G55200, AT1G55210, AT1G55265, AT1G55270, AT1G55360, AT1G55390, AT1G55475, AT1G55525, AT1G55530, AT1G55550, AT1G55590, AT1G55615, AT1G55650, AT1G55680, AT1G55800, AT1G55840, AT1G55950, AT1G55960,
AT1G56210, AT1G56230, AT1G56242, AT1G56385, AT1G56400, AT1G56415, AT1G56418, AT1G56553, AT1G56620, AT1G56660, AT1G57540, AT1G57610, AT1G57700, AT1G57720, AT1G57775, AT1G57790, AT1G57850, AT1G57906, AT1G58060, AT1G58070, AT1G58090, AT1G58110, AT1G58242, AT1G58280, AT1G58400,
AT1G58410, AT1G58420, AT1G58590, AT1G58602, AT1G59453, AT1G59550, AT1G59630, AT1G59660, AT1G59690, AT1G59710, AT1G59790, AT1G60010, AT1G60060, AT1G60070, AT1G60080, AT1G60160, AT1G60230, AT1G60300, AT1G60610, AT1G60640, AT1G60670, AT1G60680, AT1G60820, AT1G60890, AT1G60900,
AT1G60990, AT1G61000, AT1G61065, AT1G61080, AT1G61090, AT1G61095, AT1G61105, AT1G61165, AT1G61170, AT1G61180, AT1G61200, AT1G61230, AT1G61240, AT1G61310, AT1G61320, AT1G61350, AT1G61370, AT1G61575, AT1G61600, AT1G61730, AT1G61750, AT1G61760, AT1G61840, AT1G61890, AT1G61920,
AT1G61980, AT1G62030, AT1G62045, AT1G62050, AT1G62060, AT1G62070, AT1G62085, AT1G62120, AT1G62160, AT1G62170, AT1G62181, AT1G62210, AT1G62220, AT1G62250, AT1G62270, AT1G62305, AT1G62310, AT1G62330, AT1G62350, AT1G62500, AT1G62660, AT1G62790, AT1G62840, AT1G62870, AT1G62880,
AT1G62900, AT1G63080, AT1G63105, AT1G63110, AT1G63220, AT1G63295, AT1G63300, AT1G63410, AT1G63420, AT1G63430, AT1G63470, AT1G63480, AT1G63510, AT1G63520, AT1G63580, AT1G63640, AT1G63660, AT1G63720, AT1G63730, AT1G63740, AT1G63810, AT1G63820, AT1G63830, AT1G63855, AT1G63960,
AT1G64050, AT1G64065, AT1G64140, AT1G64142, AT1G64180, AT1G64235, AT1G64290, AT1G64330, AT1G64355, AT1G64380, AT1G64540, AT1G64610, AT1G64620, AT1G64625, AT1G64700, AT1G64760, AT1G64910, AT1G64920, AT1G65010, AT1G65032, AT1G65050, AT1G65160, AT1G65240, AT1G65250, AT1G65342,
AT1G65481, AT1G65483, AT1G65570, AT1G65690, AT1G65710, AT1G65720, AT1G65780, AT1G65810, AT1G65830, AT1G65920, AT1G66020, AT1G66070, AT1G66173, AT1G66235, AT1G66245, AT1G66420, AT1G66450, AT1G66460, AT1G66490, AT1G66500, AT1G66610, AT1G66720, AT1G66760, AT1G66855, AT1G66860,
AT1G66880, AT1G67050, AT1G67120, AT1G67150, AT1G67190, AT1G67238, AT1G67310, AT1G67325, AT1G67330, AT1G67340, AT1G67350, AT1G67360, AT1G67530, AT1G67623, AT1G67640, AT1G67650, AT1G67660, AT1G67720, AT1G67780, AT1G67800, AT1G67850, AT1G67880, AT1G68070, AT1G68160, AT1G68220,
AT1G68238, AT1G68330, AT1G68390, AT1G68400, AT1G68410, AT1G68420, AT1G68430, AT1G68470, AT1G68552, AT1G68568, AT1G68585, AT1G68710, AT1G68810, AT1G68820, AT1G68920, AT1G68960, AT1G68970, AT1G68980, AT1G69170, AT1G69250, AT1G69252, AT1G69290, AT1G69350, AT1G69360, AT1G69420,
AT1G69570, AT1G69572, AT1G69580, AT1G69660, AT1G69680, AT1G69790, AT1G69825, AT1G69840, AT1G69860, AT1G69900, AT1G69910, AT1G69990, AT1G70030, AT1G70040, AT1G70110, AT1G70120, AT1G70130, AT1G70150, AT1G70185, AT1G70200, AT1G70250, AT1G70270, AT1G70280, AT1G70380, AT1G70390,
AT1G70400, AT1G70470, AT1G70480, AT1G70550, AT1G70630, AT1G70740, AT1G70780, AT1G70782, AT1G70810, AT1G70870, AT1G70944, AT1G70960, AT1G70970, AT1G70985, AT1G70990, AT1G71000, AT1G71015, AT1G71020, AT1G71110, AT1G71360, AT1G71420, AT1G71430, AT1G71460, AT1G71470, AT1G71480,
AT1G71680, AT1G71690, AT1G71695, AT1G71700, AT1G71828, AT1G71866, AT1G71870, AT1G71900, AT1G71950, AT1G72010, AT1G72110, AT1G72120, AT1G72140, AT1G72141, AT1G72210, AT1G72240, AT1G72416, AT1G72500, AT1G72570, AT1G72580, AT1G72590, AT1G72600, AT1G72700, AT1G72720, AT1G72790,
AT1G72800, AT1G72860, AT1G72880, AT1G72890, AT1G72920, AT1G72950, AT1G72960, AT1G73066, AT1G73110, AT1G73120, AT1G73130, AT1G73380, AT1G73390, AT1G73440, AT1G73660, AT1G73760, AT1G73770, AT1G73780, AT1G73850, AT1G73875, AT1G73900, AT1G74010, AT1G74120, AT1G74150, AT1G74410,
AT1G74510, AT1G74545, AT1G74580, AT1G74630, AT1G74790, AT1G74860, AT1G75050, AT1G75060, AT1G75070, AT1G75090, AT1G75180, AT1G75190, AT1G75200, AT1G75210, AT1G75230, AT1G75260, AT1G75295, AT1G75340, AT1G75388, AT1G75400, AT1G75490, AT1G75710, AT1G75717, AT1G75760, AT1G75800,
AT1G75810, AT1G75890, AT1G75970, AT1G75980, AT1G76065, AT1G76070, AT1G76110, AT1G76120, AT1G76140, AT1G76190, AT1G76230, AT1G76250, AT1G76270, AT1G76280, AT1G76290, AT1G76360, AT1G76380, AT1G76405, AT1G76440, AT1G76450, AT1G76580, AT1G76590, AT1G76610, AT1G76620, AT1G76660,
AT1G76700, AT1G76800, AT1G76880, AT1G76910, AT1G76954, AT1G76994, AT1G77020, AT1G77040, AT1G77060, AT1G77145, AT1G77150, AT1G77160, AT1G77220, AT1G77290, AT1G77310, AT1G77400, AT1G77405, AT1G77460, AT1G77480, AT1G77500, AT1G77560, AT1G77580, AT1G77655, AT1G77660, AT1G77670,
AT1G77700, AT1G77750, AT1G77800, AT1G77810, AT1G77830, AT1G77840, AT1G77885, AT1G77890, AT1G77910, AT1G77940, AT1G78010, AT1G78110, AT1G78180, AT1G78250, AT1G78265, AT1G78450, AT1G78480, AT1G78500, AT1G78520, AT1G78530, AT1G78720, AT1G78810, AT1G78820, AT1G78850, AT1G78860,
AT1G78865, AT1G78880, AT1G78882, AT1G78890, AT1G78940, AT1G79020, AT1G79030, AT1G79260, AT1G79420, AT1G79480, AT1G79520, AT1G79620, AT1G79640, AT1G79780, AT1G79980, AT1G79990, AT1G80000, AT1G80040, AT1G80120, AT1G80133, AT1G80170, AT1G80200, AT1G80220, AT1G80245, AT1G80325,
AT1G80360, AT1G80450, AT1G80510, AT1G80520, AT1G80530, AT1G80540, AT1G80620, AT1G80630, AT1G80640, AT1G80690, AT1G80700, AT1G80810, AT1G80831, AT1G80870, AT1G80930, AT1G80940, AT2G01023, AT2G01210, AT2G01220, AT2G01275, AT2G01370, AT2G01410, AT2G01422, AT2G01460, AT2G01580,
AT2G01680, AT2G01710, AT2G01780, AT2G01913, AT2G01970, AT2G01990, AT2G02026, AT2G02030, AT2G02060, AT2G02400, AT2G02410, AT2G02515, AT2G02520, AT2G02600, AT2G02650, AT2G02720, AT2G02870, AT2G02880, AT2G03000, AT2G03180, AT2G03250, AT2G03410, AT2G03420, AT2G03470, AT2G03500,
AT2G03630, AT2G03640, AT2G03740, AT2G03770, AT2G03780, AT2G03810, AT2G03822, AT2G03931, AT2G03932, AT2G03933, AT2G03937, AT2G03938, AT2G03955, AT2G04020, AT2G04037, AT2G04045, AT2G04050, AT2G04070, AT2G04090, AT2G04230, AT2G04235, AT2G04305, AT2G04515, AT2G04675, AT2G04740,
AT2G04750, AT2G04865, AT2G05050, AT2G05260, AT2G05270, AT2G05294, AT2G05330, AT2G05360, AT2G05370, AT2G05540, AT2G05580, AT2G05645, AT2G05720, AT2G05760, AT2G05910, AT2G05914, AT2G05920, AT2G06020, AT2G06090, AT2G06095, AT2G06420, AT2G06555, AT2G06562, AT2G07042, AT2G07170,
AT2G07200, AT2G07280, AT2G07362, AT2G07687, AT2G10020, AT2G10537, AT2G10550, AT2G10965, AT2G10975, AT2G11620, AT2G11623, AT2G11910, AT2G12557, AT2G12945, AT2G13295, AT2G13450, AT2G13463, AT2G13630, AT2G13660, AT2G13690, AT2G13720, AT2G13840, AT2G13900, AT2G14045, AT2G14060,
AT2G14070, AT2G14160, AT2G14247, AT2G14270, AT2G14290, AT2G14690, AT2G14692, AT2G14830, AT2G14835, AT2G14900, AT2G15170, AT2G15240, AT2G15270, AT2G15320, AT2G15325, AT2G15345, AT2G15440, AT2G15555, AT2G15590, AT2G15730, AT2G15760, AT2G15830, AT2G15980, AT2G16005, AT2G16018,
AT2G16019, AT2G16020, AT2G16050, AT2G16200, AT2G16220, AT2G16230, AT2G16240, AT2G16245, AT2G16250, AT2G16300, AT2G16340, AT2G16360, AT2G16510, AT2G16594, AT2G16595, AT2G16630, AT2G16750, AT2G16880, AT2G16881, AT2G16955, AT2G16980, AT2G16990, AT2G17036, AT2G17050, AT2G17060,
AT2G17080, AT2G17110, AT2G17140, AT2G17305, AT2G17320, AT2G17540, AT2G17650, AT2G17723, AT2G17760, AT2G17810, AT2G17845, AT2G17860, AT2G17880, AT2G17920, AT2G17990, AT2G18070, AT2G18140, AT2G18150, AT2G18162, AT2G18180, AT2G18190, AT2G18193, AT2G18240, AT2G18360, AT2G18370,
AT2G18400, AT2G18410, AT2G18530, AT2G18570, AT2G18590, AT2G18600, AT2G18630, AT2G18670, AT2G18750, AT2G18770, AT2G18780, AT2G18876, AT2G18890, AT2G18910, AT2G18920, AT2G18930, AT2G18938, AT2G19010, AT2G19080, AT2G19120, AT2G19130, AT2G19210, AT2G19290, AT2G19300, AT2G19360,
AT2G19420, AT2G19440, AT2G19460, AT2G19540, AT2G19572, AT2G19582, AT2G19650, AT2G19700, AT2G19710, AT2G19790, AT2G19796, AT2G19802, AT2G19850, AT2G19970, AT2G20030, AT2G20050, AT2G20060, AT2G20100, AT2G20142, AT2G20170, AT2G20320, AT2G20463, AT2G20595, AT2G20597, AT2G20613,
AT2G20620, AT2G20625, AT2G20650, AT2G20690, AT2G20721, AT2G20722, AT2G20723, AT2G20725, AT2G20740, AT2G20780, AT2G20784, AT2G20805, AT2G20835, AT2G21080, AT2G21130, AT2G21188, AT2G21190, AT2G21210, AT2G21300, AT2G21550, AT2G21640, AT2G21655, AT2G21670, AT2G21680, AT2G21920,
AT2G22050, AT2G22070, AT2G22145, AT2G22160, AT2G22201, AT2G22270, AT2G22345, AT2G22426, AT2G22460, AT2G22482, AT2G22600, AT2G22660, AT2G22720, AT2G22730, AT2G22750, AT2G22760, AT2G22795, AT2G22900, AT2G22930, AT2G22941, AT2G22942, AT2G23070, AT2G23118, AT2G23120, AT2G23142,
AT2G23160, AT2G23321, AT2G23360, AT2G23440, AT2G23450, AT2G23520, AT2G23530, AT2G23672, AT2G23680, AT2G23700, AT2G23780, AT2G23790, AT2G23890, AT2G23940, AT2G23945, AT2G23950, AT2G24020, AT2G24030, AT2G24040, AT2G24060, AT2G24140, AT2G24230, AT2G24280, AT2G24285, AT2G24290,
AT2G24330, AT2G24360, AT2G24370, AT2G24380, AT2G24390, AT2G24410, AT2G24420, AT2G24440, AT2G24513, AT2G24545, AT2G24615, AT2G24617, AT2G24680, AT2G24696, AT2G24700, AT2G24755, AT2G24800, AT2G24810, AT2G24880, AT2G24945, AT2G24950, AT2G24990, AT2G25070, AT2G25220, AT2G25250,
AT2G25312, AT2G25320, AT2G25360, AT2G25430, AT2G25460, AT2G25480, AT2G25565, AT2G25590, AT2G25650, AT2G25670, AT2G25690, AT2G25730, AT2G25780, AT2G25790, AT2G25830, AT2G25910, AT2G25920, AT2G25970, AT2G26030, AT2G26050, AT2G26160, AT2G26190, AT2G26230, AT2G26267, AT2G26270,
AT2G26340, AT2G26380, AT2G26390, AT2G26440, AT2G26600, AT2G26680, AT2G26692, AT2G26695, AT2G26730, AT2G26800, AT2G26860, AT2G27090, AT2G27130, AT2G27140, AT2G27228, AT2G27270, AT2G27280, AT2G27310, AT2G27402, AT2G27500, AT2G27505, AT2G27520, AT2G27560, AT2G27570, AT2G27650,
AT2G27680, AT2G27700, AT2G27710, AT2G27730, AT2G27740, AT2G27850, AT2G28085, AT2G28120, AT2G28140, AT2G28150, AT2G28270, AT2G28310, AT2G28315, AT2G28320, AT2G28330, AT2G28400, AT2G28401, AT2G28410, AT2G28480, AT2G28510, AT2G28540, AT2G28570, AT2G28590, AT2G28660, AT2G28710,
AT2G28720, AT2G28770, AT2G28810, AT2G28870, AT2G29065, AT2G29320, AT2G29770, AT2G29810, AT2G29860, AT2G29910, AT2G29920, AT2G29995, AT2G30020, AT2G30050, AT2G30090, AT2G30115, AT2G30160, AT2G30180, AT2G30220, AT2G30350, AT2G30362, AT2G30450, AT2G30460, AT2G30540, AT2G30600,
AT2G30620, AT2G30650, AT2G30690, AT2G30695, AT2G30700, AT2G30710, AT2G30740, AT2G30890, AT2G30940, AT2G30942, AT2G30960, AT2G30984, AT2G31050, AT2G31110, AT2G31140, AT2G31210, AT2G31271, AT2G31345, AT2G31370, AT2G31390, AT2G31480, AT2G31490, AT2G31540, AT2G31590, AT2G31710,
AT2G31800, AT2G31810, AT2G31820, AT2G31920, AT2G31930, AT2G31940, AT2G32000, AT2G32050, AT2G32060, AT2G32090, AT2G32110, AT2G32190, AT2G32210, AT2G32235, AT2G32240, AT2G32275, AT2G32280, AT2G32295, AT2G32310, AT2G32315, AT2G32340, AT2G32487, AT2G32710, AT2G32730, AT2G32785,
AT2G32788, AT2G32820, AT2G32850, AT2G32880, AT2G32885, AT2G33170, AT2G33180, AT2G33200, AT2G33320, AT2G33360, AT2G33400, AT2G33435, AT2G33490, AT2G33509, AT2G33520, AT2G33620, AT2G33830, AT2G33840, AT2G34000, AT2G34080, AT2G34110, AT2G34123, AT2G34140, AT2G34150, AT2G34186,
AT2G34190, AT2G34200, AT2G34238, AT2G34240, AT2G34290, AT2G34320, AT2G34340, AT2G34350, AT2G34380, AT2G34400, AT2G34510, AT2G34540, AT2G34585, AT2G34590, AT2G34620, AT2G34655, AT2G34670, AT2G34730, AT2G34800, AT2G34950, AT2G35130, AT2G35155, AT2G35170, AT2G35250, AT2G35260,
AT2G35360, AT2G35540, AT2G35580, AT2G35585, AT2G35733, AT2G35736, AT2G35820, AT2G35880, AT2G36026, AT2G36180, AT2G36290, AT2G36295, AT2G36340, AT2G36355, AT2G36410, AT2G36430, AT2G36500, AT2G36520, AT2G36550, AT2G36570, AT2G36600, AT2G36632, AT2G36650, AT2G36710, AT2G36724,
AT2G36854, AT2G36881, AT2G36916, AT2G36950, AT2G37030, AT2G37100, AT2G37130, AT2G37150, AT2G37160, AT2G37200, AT2G37220, AT2G37420, AT2G37435, AT2G37440, AT2G37520, AT2G37530, AT2G37540, AT2G37555, AT2G37580, AT2G37600, AT2G37870, AT2G37880, AT2G37900, AT2G37910, AT2G37930,
AT2G37975, AT2G38090, AT2G38150, AT2G38240, AT2G38250, AT2G38304, AT2G38370, AT2G38410, AT2G38420, AT2G38430, AT2G38480, AT2G38510, AT2G38610, AT2G38680, AT2G38710, AT2G38830, AT2G38900, AT2G38920, AT2G38970, AT2G38995, AT2G39130, AT2G39300, AT2G39320, AT2G39390, AT2G39400,
AT2G39790, AT2G39795, AT2G39850, AT2G39851, AT2G39860, AT2G39870, AT2G39950, AT2G39975, AT2G39980, AT2G40081, AT2G40110, AT2G40116, AT2G40120, AT2G40230, AT2G40233, AT2G40240, AT2G40250, AT2G40260, AT2G40270, AT2G40290, AT2G40360, AT2G40390, AT2G40400, AT2G40430, AT2G40440,
AT2G40480, AT2G40500, AT2G40520, AT2G40560, AT2G40570, AT2G40620, AT2G40630, AT2G40650, AT2G40710, AT2G40711, AT2G40815, AT2G40820, AT2G40910, AT2G41020, AT2G41060, AT2G41170, AT2G41233, AT2G41250, AT2G41330, AT2G41445, AT2G41451, AT2G41550, AT2G41620, AT2G41800, AT2G41820,
AT2G41835, AT2G41890, AT2G41905, AT2G41910, AT2G41960, AT2G41980, AT2G42030, AT2G42040, AT2G42080, AT2G42100, AT2G42320, AT2G42360, AT2G42460, AT2G42730, AT2G42970, AT2G42975, AT2G43018, AT2G43090, AT2G43110, AT2G43120, AT2G43160, AT2G43230, AT2G43320, AT2G43340, AT2G43371,
AT2G43440, AT2G43445, AT2G43760, AT2G43795, AT2G43945, AT2G43990, AT2G44000, AT2G44120, AT2G44130, AT2G44210, AT2G44220, AT2G44280, AT2G44290, AT2G44300, AT2G44304, AT2G44310, AT2G44360, AT2G44430, AT2G44581, AT2G44600, AT2G44660, AT2G44670, AT2G44760, AT2G44800, AT2G44930,
AT2G44940, AT2G45100, AT2G45161, AT2G45300, AT2G45340, AT2G45360, AT2G45434, AT2G45460, AT2G45540, AT2G45590, AT2G45750, AT2G45820, AT2G46100, AT2G46200, AT2G46220, AT2G46250, AT2G46308, AT2G46360, AT2G46380, AT2G46455, AT2G46460, AT2G46550, AT2G46580, AT2G46630, AT2G46780,
AT2G46787, AT2G46810, AT2G46890, AT2G46900, AT2G47020, AT2G47250, AT2G47280, AT2G47390, AT2G47500, AT2G47740, AT2G47790, AT2G47960, AT2G47970, AT2G48020, AT2G48030, AT2G48075, AT2G48080, AT2G48090, AT2G48100, AT3G01060, AT3G01175, AT3G01270, AT3G01310, AT3G01325, AT3G01380,
AT3G01435, AT3G01450, AT3G01660, AT3G01690, AT3G01710, AT3G01750, AT3G01810, AT3G01960, AT3G02070, AT3G02120, AT3G02160, AT3G02220, AT3G02250, AT3G02290, AT3G02300, AT3G02330, AT3G02335, AT3G02340, AT3G02360, AT3G02370, AT3G02400, AT3G02480, AT3G02490, AT3G02500, AT3G02560,
AT3G02620, AT3G02700, AT3G02710, AT3G02740, AT3G02770, AT3G02880, AT3G02910, AT3G03000, AT3G03010, AT3G03020, AT3G03240, AT3G03270, AT3G03350, AT3G03440, AT3G03460, AT3G03500, AT3G03510, AT3G03550, AT3G03700, AT3G03726, AT3G03730, AT3G03770, AT3G03790, AT3G03880, AT3G03930,
AT3G03940, AT3G04040, AT3G04050, AT3G04250, AT3G04300, AT3G04350, AT3G04470, AT3G04545, AT3G04550, AT3G04590, AT3G04600, AT3G04700, AT3G04732, AT3G04760, AT3G04855, AT3G04860, AT3G04960, AT3G05050, AT3G05220, AT3G05230, AT3G05320, AT3G05327, AT3G05470, AT3G05500, AT3G05540
